GO term: phospholipase activator activity
Species: Mus musculus
Database: Gene Ontology annotations
Description: Binds to and increases the activity of a phospholipase, an enzyme that catalyzes of the hydrolysis of a glycerophospholipid.
Identifier: GO:0016004
Parent terms: is a lipase activator activity
Child terms with annotated genes: phospholipase A2 activator activity (2); phospholipase C activator activity (4); phospholipase D activator activity (3)
Aspect: molecular function
Evidence codes: IBA biological aspect of ancestor; IEA electronic annotation; ISO sequence orthology; ISS sequence or structural similarity

Genes annotated directly (4):
- Gnb1 (guanine nucleotide binding protein (G protein), beta 1): enables, ISS
- Ccl3 (C-C motif chemokine ligand 3): enables, ISS; ISO
- Apoc2 (apolipoprotein C2): enables, IBA; IEA; ISO
- Gngt1 (guanine nucleotide binding protein (G protein), gamma transducing activity polypeptide 1): enables, ISS

Genes annotated directly: enables, ISO (5):
Ccl11, Ccl8, Gm2a, Ccl12, Arhgap6

Genes annotated directly: enables, IEA; ISO (6):
Ccl5, Src, Btk, Lck, Pdpk1, Fyn

Further genes annotated to more specific terms (9):
Arf1, Arf4, Hras, Arl1, Plaa, Pdgfra, Pdgfrb, Casp3, Dlc1
